# EP300 (EP300 lysine acetyltransferase) (part 9 of 15)

Organism: Homo sapiens
Source: GTRD 20.06
Method: at least one ChIP-seq meta-cluster of the factor in the promoter, -1000 to +100 bp from the transcription start site

Bound genes, continued:
ENSG00000283266, ENSG00000283269, ENSG00000283270, ENSG00000283277, ENSG00000283299, ENSG00000283304, ENSG00000283312, ENSG00000283321, ENSG00000283332, ENSG00000283338, ENSG00000283339, ENSG00000283342, ENSG00000283352, ENSG00000283355, ENSG00000283356, ENSG00000283366, ENSG00000283367, ENSG00000283390, ENSG00000283396, ENSG00000283402, ENSG00000283403, ENSG00000283408, ENSG00000283411, ENSG00000283412, ENSG00000283422,
ENSG00000283430, ENSG00000283436, ENSG00000283440, ENSG00000283445, ENSG00000283451, ENSG00000283460, ENSG00000283467, ENSG00000283472, ENSG00000283479, ENSG00000283485, ENSG00000283494, ENSG00000283511, ENSG00000283515, ENSG00000283518, ENSG00000283525, ENSG00000283528, ENSG00000283529, ENSG00000283549, ENSG00000283553, ENSG00000283563, ENSG00000283576, ENSG00000283577, ENSG00000283580, ENSG00000283586, ENSG00000283590,
ENSG00000283602, ENSG00000283618, ENSG00000283619, ENSG00000283620, ENSG00000283623, ENSG00000283625, ENSG00000283627, ENSG00000283635, ENSG00000283652, ENSG00000283653, ENSG00000283659, ENSG00000283663, ENSG00000283669, ENSG00000283679, ENTHD1, ENTPD1, ENTPD1-AS1, ENTPD2, ENTPD3, ENTPD3-AS1, ENTPD4, ENTPD5, ENTPD6, ENTPD7, ENTPD8,
ENTR1, ENTREP1, ENTREP2, ENTREP3, ENY2, EOGT, EOLA1, EOLA1-DT, EOLA2, EOLA2-DT, EOMES, EP300, EP300-AS1, EP400, EP400P1, EPAS1, EPB41, EPB41L1, EPB41L2, EPB41L3, EPB41L4A, EPB41L4A-AS3, EPB41L4A-DT, EPB41L4B, EPB41L5,
EPB42, EPC1, EPC1-AS1, EPC2, EPCAM, EPCIP-AS1, EPDR1, EPG5, EPGN, EPHA1, EPHA1-AS1, EPHA10, EPHA2, EPHA3, EPHA4, EPHA5, EPHA5-AS1, EPHA6, EPHA7, EPHA8, EPHB1, EPHB2, EPHB3, EPHB4, EPHB6,
EPHX1, EPHX2, EPHX3, EPHX4, EPIC1, EPIST, EPM2A, EPM2A-DT, EPM2AIP1, EPN1, EPN2, EPN2-AS1, EPN3, EPO, EPOP, EPOR, EPPIN, EPPK1, EPRS1, EPS15, EPS15-AS1, EPS15L1, EPS8, EPS8L1, EPS8L2,
EPS8L3, EPSTI1, EPX, ERAL1, ERAP1, ERAP2, ERAS, ERBB2, ERBB3, ERBB4, ERBIN, ERC1, ERC2, ERCC1, ERCC2, ERCC3, ERCC4, ERCC5, ERCC6, ERCC6L, ERCC6L2, ERCC6L2-AS1, ERCC8, EREG, ERF,
ERFE, ERFL, ERG, ERG28, ERGIC1, ERGIC2, ERGIC3, ERH, ERI1, ERI2, ERI3, ERI3-IT1, ERICH1, ERICH3, ERICH5, ERICH6, ERICH6-AS1, ERICH6B, ERLEC1, ERLIN1, ERLIN2, ERLN, ERMAP, ERMARD, ERMN,
ERMP1, ERN1, ERN2, ERO1A, ERO1B, ERP27, ERP29, ERP44, ERRFI1, ERV3-1, ERVE-5, ERVFC1, ERVFRD-1, ERVH48-1, ERVK3-1, ERVMER34-1, ERVV-2, ERVW-1, ESAM, ESAM-AS1, ESCO1, ESCO2, ESD, ESF1, ESM1,
ESPL1, ESPN, ESPNL, ESR1, ESR2, ESRG, ESRP1, ESRP2, ESRRA, ESRRB, ESRRG, ESS2, ESX1, ESYT1, ESYT2, ESYT3, ETAA1, ETF1, ETFA, ETFB, ETFBKMT, ETFDH, ETFRF1, ETFRF1P1, ETHE1,
ETNK1, ETNK1-DT, ETNK2, ETNPPL, ETS1, ETS1-AS1, ETS2, ETV1, ETV2, ETV3, ETV3L, ETV4, ETV5, ETV6, ETV7, EVA1A, EVA1A-AS, EVA1B, EVA1C, EVC, EVC2, EVI2A, EVI2B, EVI5, EVI5L,
EVL, EVPL, EVPLL, EVX1, EVX1-AS, EVX2, EWSAT1, EWSR1, EWSR1P2, EXD1, EXD2, EXD3, EXO1, EXO5, EXOC1, EXOC1L, EXOC2, EXOC3, EXOC3L1, EXOC3L2, EXOC3L4, EXOC4, EXOC5, EXOC5P1, EXOC6,
EXOC6B, EXOC7, EXOC8, EXOG, EXOSC1, EXOSC10, EXOSC2, EXOSC3, EXOSC4, EXOSC5, EXOSC6, EXOSC7, EXOSC8, EXOSC8P1, EXOSC9, EXPH5, EXT1, EXT2, EXTL1, EXTL2, EXTL3, EXTL3-AS1, EYA1, EYA2, EYA2-AS1,
EYA3, EYA4, EYS, EZH1, EZH2, EZR, EZR-AS1, F10, F10-AS1, F11, F11-AS1, F11R, F12, F13A1, F13B, F2, F2R, F2RL1, F2RL2, F2RL3, F3, F5, F7, F8, FA2H,
FAABTP, FAAH, FAAH2, FAAP100, FAAP20, FAAP24, FABP1, FABP12, FABP3, FABP4, FABP5, FABP5P3, FABP5P5, FABP6, FABP7, FADD, FADS1, FADS2, FADS3, FADS6, FAF1, FAF2, FAH, FAHD1, FAHD2A,
FAHD2B, FAIM, FAIM2, FALEC, FAM107A, FAM107B, FAM110A, FAM110B, FAM110C, FAM110D, FAM111A, FAM111A-DT, FAM111B, FAM114A1, FAM114A2, FAM117A, FAM117B, FAM120A, FAM120AOS, FAM120B, FAM120C, FAM124A, FAM124B, FAM131A, FAM131B,
FAM131B-AS2, FAM131C, FAM133A, FAM133B, FAM133FP, FAM133GP, FAM135A, FAM135A-AS1, FAM135B, FAM138B, FAM13A, FAM13B, FAM13C, FAM149A, FAM149B1, FAM149DP, FAM151A, FAM151B, FAM151B-DT, FAM153A, FAM153CP, FAM156A, FAM157A, FAM161A, FAM161B,
FAM162A, FAM162B, FAM163A, FAM163B, FAM167A, FAM167B, FAM168A, FAM168B, FAM169A, FAM169BP, FAM170B-AS1, FAM171A1, FAM171A2, FAM171B, FAM174A, FAM174A-DT, FAM174B, FAM174C, FAM177B, FAM178B, FAM180A, FAM180B, FAM181A, FAM181A-AS1, FAM181B,
FAM184A, FAM184B, FAM185A, FAM186A, FAM186B, FAM187A, FAM187B, FAM193A, FAM193B, FAM199X, FAM204A, FAM209B, FAM20A, FAM20B, FAM20C, FAM215A, FAM216A, FAM216B, FAM217A, FAM217B, FAM218A, FAM219A, FAM219B, FAM21EP, FAM220A,
FAM221A, FAM221B, FAM222A, FAM222A-AS1, FAM222B, FAM225A, FAM225B, FAM227A, FAM227B, FAM228A, FAM228B, FAM229A, FAM229B, FAM230J, FAM234A, FAM234B, FAM237A, FAM237B, FAM238A, FAM239A, FAM240B, FAM240C, FAM241A, FAM241B, FAM242A,
FAM24A, FAM24B, FAM25EP, FAM32A, FAM3A, FAM3B, FAM3C, FAM3D, FAM3D-AS1, FAM41C, FAM43A, FAM43B, FAM47E, FAM47E-STBD1, FAM50A, FAM50B, FAM53A, FAM53B, FAM53B-AS1, FAM66B, FAM66C, FAM74A3, FAM76A, FAM76B, FAM78A,
FAM78B, FAM81A, FAM81B, FAM86B1, FAM86B3P, FAM86C1P, FAM86C2P, FAM86DP, FAM86EP, FAM86FP, FAM86GP, FAM86HP, FAM86JP, FAM86KP, FAM86LP, FAM86MP, FAM87A, FAM87B, FAM88B, FAM89A, FAM89B, FAM8A1, FAM90A1, FAM91A1, FAM9B,
FAM9CP1, FAN1, FANCA, FANCB, FANCD2, FANCD2OS, FANCE, FANCF, FANCG, FANCI, FANCL, FANCM, FANK1, FANK1-AS1, FAP, FAR1, FAR2, FAR2-AS1, FAR2P2, FAR2P3, FARP1, FARP2, FARS2, FARS2-AS1, FARS2-AS2,
FARSA, FARSB, FAS, FASLG, FASN, FASTK, FASTKD1, FASTKD2, FASTKD3, FASTKD4, FASTKD5, FAT1, FAT2, FAT3, FAT4, FAU, FAUP3, FAUP4, FAXC, FAXDC2, FBF1, FBH1, FBL, FBLIM1, FBLL1,
FBLN1, FBLN2, FBLN5, FBLN7, FBN1, FBN1-DT, FBN2, FBN3, FBP1, FBP2, FBRS, FBRSL1, FBXL12, FBXL13, FBXL14, FBXL15, FBXL16, FBXL17, FBXL18, FBXL19, FBXL19-AS1, FBXL2, FBXL20, FBXL22, FBXL3,
FBXL4, FBXL5, FBXL6, FBXL7, FBXL8, FBXL9P, FBXO10, FBXO11, FBXO15, FBXO16, FBXO17, FBXO2, FBXO21, FBXO22, FBXO24, FBXO25, FBXO27, FBXO28, FBXO3, FBXO30, FBXO31, FBXO32, FBXO33, FBXO34, FBXO34-AS1,
FBXO36, FBXO38, FBXO39, FBXO4, FBXO41, FBXO42, FBXO43, FBXO44, FBXO45, FBXO46, FBXO47, FBXO48, FBXO5, FBXO6, FBXO7, FBXO8, FBXO9, FBXW11, FBXW12, FBXW2, FBXW4, FBXW5, FBXW7, FBXW8, FBXW9,
FCAMR, FCAR, FCER1A, FCER1G, FCER2, FCF1, FCF1P10, FCF1P3, FCF1P4, FCF1P5, FCGR2A, FCGR3B, FCGRT, FCHO1, FCHO2, FCHSD1, FCHSD2, FCMR, FCN1, FCN2, FCN3, FCRL1, FCRL2, FCRL3, FCRL3-AS1,
FCRL4, FCRL4P1, FCRL5, FCRL6, FCRLA, FCRLB, FCSK, FDCSP, FDFT1, FDPS, FDPSP3, FDPSP4, FDPSP6, FDPSP9, FDX1, FDX2, FDXACB1, FDXR, FECH, FEM1A, FEM1B, FEM1C, FEN1, FENDRR, FER,
FER1L4, FER1L5, FER1L6-AS1, FER1L6-AS2, FERD3L, FERMT1, FERMT2, FERMT3, FERRY3, FES, FETUB, FEV, FEZ2, FEZF1, FEZF1-AS1, FEZF2, FFAR2, FFAR3, FFAR4, FGA, FGB, FGD1, FGD2, FGD3, FGD4,
FGD5, FGD5-AS1, FGD5P1, FGD6, FGF1, FGF10, FGF10-AS1, FGF11, FGF12, FGF12-AS1, FGF12-AS2, FGF13, FGF13-AS1, FGF14, FGF14-AS2, FGF14-IT1, FGF16, FGF17, FGF18, FGF19, FGF2, FGF20, FGF21, FGF22, FGF3,
FGF4, FGF5, FGF6, FGF7, FGF8, FGF9, FGFBP2, FGFBP3, FGFBP3-AS1, FGFR1, FGFR1OP2, FGFR2, FGFR3, FGFR3P2, FGFR3P6, FGFR4, FGFRL1, FGG, FGGY, FGL1, FGL2, FGR, FH, FHAD1, FHAD1-AS1,
FHDC1, FHIP1A, FHIP1A-DT, FHIP1B, FHIP2A, FHIP2B, FHIT, FHL1, FHL1P1, FHL2, FHL3, FHOD1, FHOD3, FHP1, FIBCD1, FIBIN, FIBP, FICD, FIG4, FIGLA, FIGN, FIGNL1, FIGNL2, FIGNL2-DT, FILIP1,
FILIP1L, FILNC1, FIP1L1, FIRRE, FIRRM, FIS1, FITM1, FITM2, FIZ1, FJX1, FKBP10, FKBP11, FKBP14, FKBP15, FKBP1A, FKBP1B, FKBP2, FKBP3, FKBP4, FKBP5, FKBP7, FKBP8, FKBP9, FKBPL, FKRP,
FKTN, FKTN-AS1, FLACC1, FLAD1, FLCN, FLG-AS1, FLG2, FLI1, FLII, FLJ12825, FLJ13224, FLJ16779, FLJ20712, FLJ30679, FLJ33534, FLJ38576, FLJ40288, FLJ42393, FLJ46284, FLNA, FLNB, FLNB-AS1, FLNC, FLNC-AS1, FLOT1,
FLOT2, FLRT1, FLRT2, FLRT2-AS1, FLRT3, FLT1, FLT1P1, FLT3, FLT3LG, FLT4, FLVCR1, FLVCR1-DT, FLVCR2, FLVCR2-AS1, FLYWCH1, FLYWCH1P1, FLYWCH2, FMC1, FMC1-LUC7L2, FMN1, FMN2, FMNL1, FMNL1-AS1, FMNL2, FMNL3,
FMO1, FMO2, FMO4, FMO5, FMO6P, FMO9P, FMOD, FMR1, FMR1-AS1, FN1, FN3K, FN3KRP, FNBP1, FNBP1L, FNBP4, FNDC1, FNDC1-AS1, FNDC1-IT1, FNDC10, FNDC11, FNDC3A, FNDC3B, FNDC4, FNDC5, FNDC7,
FNIP1, FNIP2, FNTA, FNTB, FO704657.1, FOCAD, FOCAD-AS1, FOLH1, FOLH1B, FOLR1, FOLR1-AS1, FOLR2, FOLR3, FOLR3P1, FOS, FOSB, FOSL1, FOSL2, FOSL2-AS1, FOXA1, FOXA2, FOXA3, FOXB1, FOXB2, FOXC1,
FOXC2, FOXD1, FOXD2, FOXD2-AS1, FOXD3, FOXD3-AS1, FOXE1, FOXE3, FOXF1, FOXF2, FOXG1, FOXH1, FOXI1, FOXI2, FOXI3, FOXJ1, FOXJ2, FOXJ3, FOXK1, FOXK2, FOXL1, FOXL2, FOXL2NB, FOXM1, FOXN1,
FOXN2, FOXN3, FOXN3-AS1, FOXN4, FOXO1, FOXO3, FOXO4, FOXO6-AS1, FOXP1, FOXP2, FOXP4, FOXP4-AS1, FOXQ1, FOXR1, FOXRED1, FOXRED2, FOXS1, FP325332.1, FP565171.1, FPGS, FPGT, FPGT-TNNI3K, FPR1, FPR2, FPR3,
FRA10AC1, FRAS1, FRAT1, FRAT2, FREM1, FREM2, FREM3, FREY1, FRG1, FRG1-DT, FRG1BP, FRG1CP, FRG1FP, FRG1HP, FRG1JP, FRG2KP, FRK, FRMD1, FRMD3, FRMD3-AS1, FRMD4A, FRMD4B, FRMD5, FRMD6, FRMD6-AS1,
FRMD8, FRMPD1, FRMPD2, FRRS1, FRRS1L, FRS2, FRS3, FRY, FRYL, FRZB, FSAF1, FSBP, FSCN1, FSCN2, FSCN3, FSD1, FSD1L, FSD2, FSHB, FSIP1, FSIP2, FST, FSTL1, FSTL3, FSTL4,
FSTL5, FTCD, FTCDNL1, FTH1, FTH1P10, FTH1P22, FTH1P6, FTHL17, FTL, FTLP10, FTLP20, FTMT, FTO, FTSJ1, FTSJ3, FTX, FUBP1, FUBP3, FUCA1, FUCA2, FUNDC1, FUNDC2, FUOM, FURIN, FUS,
FUT1, FUT2, FUT3, FUT4, FUT5, FUT6, FUT7, FUT8, FUT9, FUZ, FXN, FXNP2, FXR1, FXR2, FXYD1, FXYD2, FXYD3, FXYD5, FXYD6, FXYD6-AS1, FXYD6-FXYD2, FXYD7, FYB1, FYB2, FYCO1,
FYN, FYRD1, FYTTD1, FZD1, FZD10, FZD10-AS1, FZD2, FZD3, FZD4, FZD4-DT, FZD5, FZD6, FZD7, FZD8, FZD9, FZR1, G0S2, G2E3, G2E3-AS1, G3BP1, G3BP1P1, G3BP2, G6PC1, G6PC2, G6PC3,
G6PD, GAA, GAB1, GAB2, GAB3, GABARAP, GABARAPL1, GABARAPL2, GABARAPL3, GABBR1, GABBR2, GABPA, GABPB1, GABPB2, GABRA1, GABRA2, GABRA3, GABRA4, GABRA5, GABRA6, GABRB1, GABRB2, GABRB3, GABRD, GABRE,
GABRG1, GABRG2, GABRG3, GABRP, GABRQ, GABRR1, GABRR2, GABRR3, GACAT1, GACAT2, GACAT3, GAD1, GAD2, GADD45A, GADD45B, GADD45G, GADD45GIP1, GADL1, GAGE10, GAK, GAL, GAL3ST1, GAL3ST3, GAL3ST4, GALC,
GALE, GALK1, GALK2, GALM, GALNS, GALNT1, GALNT10, GALNT11, GALNT12, GALNT13, GALNT13-AS1, GALNT14, GALNT15, GALNT16, GALNT17, GALNT18, GALNT18-AS1, GALNT2, GALNT3, GALNT4, GALNT5, GALNT6, GALNT7, GALNT7-DT, GALNT8,
GALNT9, GALNTL5, GALNTL6, GALR1, GALR2, GALR3, GALT, GAMT, GAMTP2, GAN, GANAB, GANC, GAP43, GAPDH, GAPDHP16, GAPDHP22, GAPDHP49, GAPDHP50, GAPDHP53, GAPDHP54, GAPDHP58, GAPDHS, GAPLINC, GAPT, GAPVD1,
GAR1, GAR1-DT, GAREM1, GAREM2, GARIN1B, GARIN2, GARIN5A, GARNL3, GARRE1, GARS1, GART, GAS1, GAS1RR, GAS2, GAS2L1, GAS2L1P2, GAS2L3, GAS5, GAS6, GAS6-DT, GAS7, GASK1A, GASK1B, GASK1B-AS1, GAST,
GATA1, GATA2, GATA3, GATA3-AS1, GATA4, GATA5, GATA6, GATA6-AS1, GATAD1, GATAD2A, GATAD2B, GATB, GATC, GATD1, GATD1-DT, GATD3, GATM, GAU1, GBA1, GBA1LP, GBA2, GBA3, GBE1, GBF1, GBGT1,
GBP1, GBP2, GBP3, GBP4, GBP5, GBP6, GBX1, GBX2, GBX2-AS1, GC, GCA, GCAT, GCAWKR, GCC1, GCC2, GCC2-AS1, GCDH, GCFC2, GCG, GCGR, GCH1, GCHFR, GCK, GCKR, GCLC,
GCLM, GCM2, GCN1, GCNA, GCNT1, GCNT1P3, GCNT2, GCNT2P1, GCNT3, GCNT4, GCOM1, GCSAM, GCSAML, GCSH, GCSHP5, GCSIR, GDA, GDAP1, GDAP1L1, GDAP2, GDE1, GDF1, GDF10, GDF11, GDF15,
GDF2, GDF3, GDF5, GDF6, GDF7, GDF9, GDI1, GDI2, GDNF, GDPD1, GDPD2, GDPD3, GDPD4, GDPD5, GDPGP1, GEM, GEMIN2, GEMIN4, GEMIN5, GEMIN6, GEMIN7, GEMIN8, GEMIN8P3, GEN1, GET1,
GET1P1, GET3, GET4, GFAP, GFER, GFI1, GFI1B, GFM1, GFM2, GFOD1, GFOD2, GFOD3P, GFPT1, GFPT2, GFRA1, GFRA2, GFRA3, GFRA4, GFUS, GFY, GGA1, GGA2, GGA3, GGACT, GGCT,
GGCTP1, GGCX, GGH, GGN, GGNBP2, GGPS1, GGT1, GGT5, GGT6, GGT7, GGTA1, GGTLC1, GGTLC2, GH1, GH2, GHDC, GHET1, GHITM, GHR, GHRH, GHRHR, GHRL, GHRLOS, GHSR, GID4,
GID8, GIGYF1, GIGYF2, GIHCG, GIMAP1, GIMAP1-GIMAP5, GIMAP2, GIMAP3P, GIMAP4, GIMAP5, GIMAP6, GIMAP7, GIMAP8, GIN1, GINM1, GINS1, GINS2, GINS3, GINS4, GIP, GIPC1, GIPC2, GIPC3, GIPR, GIRGL,
GIT1, GIT2, GJA1, GJA3, GJA4, GJA5, GJB1, GJB2, GJB3, GJB4, GJB5, GJB6, GJB7, GJC1, GJC2, GJC3, GJD2, GJD2-DT, GJD3, GJD4-AS1, GJE1, GK, GK5, GKAP1, GKN2,
GLA, GLB1, GLB1L, GLB1L2, GLB1L3, GLCCI1, GLCE, GLDC, GLDN, GLE1, GLG1, GLI1, GLI2, GLI3, GLI4, GLIDR, GLIPR1, GLIPR1L1, GLIPR1L2, GLIPR2, GLIS1, GLIS2, GLIS2-AS1, GLIS3, GLIS3-AS1,
GLMN, GLMP, GLO1, GLOD4, GLOD5, GLP1R, GLP2R, GLRA1, GLRA2, GLRA3, GLRB, GLRX, GLRX2, GLRX3, GLRX3P1, GLRX5, GLS, GLS2, GLT1D1, GLT8D1, GLT8D2, GLTC1, GLTP, GLTPD2, GLUD1,
GLUD1P2, GLUD1P3, GLUD2, GLUL, GLULP6, GLYAT, GLYATL1, GLYATL1-AS1, GLYATL2, GLYCTK, GLYR1, GLYR1P1, GM2A, GMCL1, GMCL2, GMDS, GMDS-DT, GMEB1, GMEB2, GMFB, GMFG, GMIP, GML, GMNC, GMNN,
GMPPA, GMPPB, GMPR, GMPR2, GMPS, GMPSP1, GNA11, GNA12, GNA13, GNA14, GNA14-AS1, GNA15, GNA15-DT, GNAI1, GNAI2, GNAI2P2, GNAI3, GNAL, GNAO1, GNAO1-DT, GNAQ, GNAS, GNAS-AS1, GNAT1, GNAT2,
GNAT3, GNAZ, GNB1, GNB1-DT, GNB1L, GNB2, GNB3, GNB4, GNB5, GNE, GNG10, GNG11, GNG12, GNG12-AS1, GNG13, GNG2, GNG3, GNG4, GNG5, GNG5B, GNG7, GNG8, GNGT2, GNL1, GNL2,
GNL3, GNL3L, GNLY, GNMT, GNPAT, GNPDA1, GNPDA2, GNPNAT1, GNPTAB, GNPTG, GNRH1, GNRH2, GNRHR, GNRHR2, GNS, GOLGA1, GOLGA2, GOLGA2P11, GOLGA2P5, GOLGA2P9, GOLGA3, GOLGA4, GOLGA4-AS1, GOLGA5, GOLGA6A,
GOLGA7, GOLGA7B, GOLGA7B-DT, GOLGA8A, GOLGA8B, GOLGA8M, GOLGB1, GOLIM4, GOLM1, GOLM2, GOLPH3, GOLPH3L, GOLT1A, GOLT1B, GON4L, GON7, GOPC, GORAB, GORAB-AS1, GORASP1, GORASP2, GOSR1, GOSR2, GOT1, GOT1-DT,
GOT1L1, GOT2, GOT2P3, GOT2P7, GP1BA, GP1BB, GP2, GP6, GP9, GPA33, GPAA1, GPALPP1, GPAM, GPANK1, GPAT3, GPAT4, GPATCH1, GPATCH11, GPATCH2, GPATCH2L, GPATCH3, GPATCH4, GPATCH8, GPBAR1, GPBP1,
GPBP1L1, GPC1, GPC1-AS1, GPC2, GPC3, GPC4, GPC5, GPC5-AS1, GPC6, GPC6-AS1, GPCPD1, GPD1, GPD1L, GPD2, GPER1, GPHA2, GPHB5, GPHN, GPHRA, GPHRB, GPI, GPIHBP1, GPKOW, GPLD1, GPM6A,
GPM6B, GPN1, GPN2, GPN3, GPNMB, GPR101, GPR107, GPR108, GPR119, GPR12, GPR132, GPR135, GPR137, GPR137B, GPR137C, GPR139, GPR141, GPR141BP, GPR142, GPR143, GPR146, GPR148, GPR15, GPR150, GPR152,
GPR153, GPR155, GPR156, GPR157, GPR158, GPR158-AS1, GPR15LG, GPR160, GPR161, GPR162, GPR17, GPR171, GPR173, GPR176, GPR176-DT, GPR179, GPR18, GPR180, GPR183, GPR19, GPR199P, GPR20, GPR21, GPR22, GPR26,
GPR27, GPR3, GPR33, GPR34, GPR35, GPR37, GPR37L1, GPR39, GPR4, GPR42, GPR50, GPR50-AS1, GPR55, GPR6, GPR61, GPR62, GPR63, GPR65, GPR68, GPR75, GPR75-ASB3, GPR78, GPR82, GPR83, GPR84,
GPR85, GPR87, GPR89P, GPRACR, GPRASP1, GPRASP2, GPRASP3, GPRC5A, GPRC5B, GPRC5C, GPRC5D-AS1, GPRIN1, GPRIN2, GPRIN3, GPS1, GPS2, GPS2P2, GPSM1, GPSM2, GPSM3, GPT, GPT2, GPX1, GPX2, GPX3,
GPX4, GPX5, GPX7, GPX8, GRAMD1A, GRAMD1B, GRAMD1C, GRAMD2A, GRAMD2B, GRAMD4, GRAMD4P8, GRAP2, GRASLND, GRB10, GRB14, GRB2, GRB7, GREB1, GREB1L, GREB1L-DT, GREM1, GREM1-AS1, GREM2, GREP1, GRHL1,
GRHL2, GRHL2-DT, GRHL3, GRHPR, GRIA1, GRIA2, GRIA3, GRIA4, GRID1, GRID1-AS2, GRID2, GRID2IP, GRIFIN, GRIK1, GRIK1-AS3, GRIK2, GRIK3, GRIK4, GRIK5, GRIN1, GRIN2A, GRIN2B, GRIN2C, GRIN2D, GRIN3A,
GRIN3B, GRINA, GRIP1, GRIP2, GRIPAP1, GRK1, GRK2, GRK3, GRK3-AS1, GRK4, GRK5, GRK5-AS1, GRK6, GRM1, GRM2, GRM3, GRM4, GRM5, GRM6, GRM7, GRM7-AS1, GRM7-AS3, GRM8, GRM8-AS1, GRN,
GRP, GRPEL1, GRPEL2, GRPR, GRSF1, GRTP1, GRTP1-AS1, GRWD1, GS1-204I12.4, GS1-24F4.2, GSAP, GSC, GSC2, GSDMA, GSDMB, GSDMC, GSDMD, GSDME, GSE1, GSE1-AS1, GSEC, GSG1, GSG1L, GSG1L2, GSK3A,
GSK3B, GSK3B-DT, GSKIP, GSN, GSN-AS1, GSPT1, GSPT2, GSR, GSS, GSTA1, GSTA2, GSTA3, GSTA4, GSTA5, GSTA6P, GSTA9P, GSTCD, GSTCD-AS1, GSTK1, GSTM1, GSTM2, GSTM3, GSTM3P1, GSTM4, GSTM5,
GSTO1, GSTO2, GSTO3P, GSTP1, GSTT4, GSTZ1, GSX1, GSX2, GTF2A1, GTF2A1-AS1, GTF2A1L, GTF2A2, GTF2B, GTF2E1, GTF2E2, GTF2F1, GTF2F2, GTF2H1, GTF2H2C, GTF2H3, GTF2H4, GTF2H5, GTF2I, GTF2I-AS1, GTF2IP1,
GTF2IP11, GTF2IP12, GTF2IP15, GTF2IP3, GTF2IP4, GTF2IRD1, GTF2IRD1P1, GTF2IRD2B, GTF3A, GTF3AP2, GTF3C1, GTF3C2, GTF3C2-AS2, GTF3C3, GTF3C4, GTF3C5, GTF3C6, GTF3C6P3, GTPBP1, GTPBP2, GTPBP3, GTPBP4, GTPBP6, GTPBP8, GTSE1,
GTSE1-DT, GTSF1, GTSF1L, GUCA1A, GUCA2A, GUCA2B, GUCD1, GUCY1A1, GUCY1A2, GUCY1B1, GUCY1B2, GUCY2C, GUCY2D, GUF1, GUK1, GULP1, GUSB, GUSBP1, GUSBP11, GUSBP2, GUSBP5, GVINP1, GVINP2, GVQW3, GXYLT1,
GXYLT1P5, GXYLT1P7, GXYLT2, GYG1, GYG2, GYG2P1, GYG2P2, GYPA, GYPB, GYPC, GYPE, GYS1, GZF1, GZMA, GZMH, GZMK, GZMM, GZMOP, H1-0, H1-1, H1-10, H1-2, H1-3, H1-4, H1-5,
H1-6, H1-7, H1-8, H1-9P, H2AC10P, H2AC11, H2AC12, H2AC13, H2AC14, H2AC15, H2AC16, H2AC17, H2AC20, H2AC21, H2AC25, H2AC2P, H2AC4, H2AC6, H2AC7, H2AC8, H2AC9P, H2ACP1, H2AJ, H2AL3, H2AX,
H2AZ1, H2AZ2, H2AZ2-DT, H2AZP5, H2BC10, H2BC11, H2BC12, H2BC13, H2BC14, H2BC15, H2BC16P, H2BC17, H2BC18, H2BC20P, H2BC21, H2BC26, H2BC27P, H2BC2P, H2BC3, H2BC4, H2BC5, H2BC6, H2BC7, H2BC8, H2BC9,
H2BP1, H2BW2, H3-3A, H3-3B, H3-4, H3-5, H3C1, H3C10, H3C11, H3C12, H3C13, H3C4, H3C5P, H3C6, H3C7, H3C8, H3C9P, H3P11, H3P13, H3P15, H3P18, H3P20, H3P25, H3P3, H3P30,
H3P32, H3P33, H3P34, H3P41, H3P42, H3P43, H3P9, H4C1, H4C11, H4C12, H4C13, H4C16, H4C2, H4C3, H4C4, H4C5, H4C6, H4C7, H4C8, H4C9, H6PD, HAAO, HABP2, HABP4, HACD1,
HACD2, HACD3, HACD4, HACE1, HACL1, HACL2, HADH, HADHA, HADHB, HAGH, HAGHL, HAGLR, HAL, HAMP, HAND1, HAND2, HAND2-AS1, HAO1, HAO2, HAO2-IT1, HAP1, HAPLN1, HAPLN2, HAPLN3, HAPLN4,
HAPSTR1, HAPSTR2, HAR1B, HARBI1, HARS1, HARS2, HAS1, HAS2, HAS2-AS1, HAS3, HASPIN, HAT1, HAUS1, HAUS2, HAUS3, HAUS4, HAUS5, HAUS5-DT, HAUS6, HAUS7, HAUS8, HAVCR1, HAVCR1P1, HAVCR2, HAX1,
HBA1, HBAP1, HBB, HBD, HBEGF, HBG2, HBM, HBP1, HBQ1, HBS1L, HBZP1, HCAR1, HCAR2, HCAR3, HCCAT5, HCCS, HCCS-DT, HCFC1, HCFC1-AS1, HCFC1R1, HCFC2, HCG11, HCG15, HCG18, HCG20,
HCG22, HCG25, HCG27, HCG4P8, HCG9, HCK, HCLS1, HCN1, HCN2, HCN3, HCN4, HCP5, HCRT, HCRTR1, HCST, HDAC1, HDAC10, HDAC11, HDAC11-AS1, HDAC2, HDAC3, HDAC4, HDAC4-AS1, HDAC5, HDAC6,
HDAC7, HDAC8, HDAC9, HDC, HDDC2, HDDC3, HDGF, HDGFL1, HDGFL2, HDGFL3, HDHD2, HDHD3, HDHD5, HDHD5-AS1, HDIP1, HDLBP, HDX, HEATR1, HEATR3, HEATR4, HEATR5A, HEATR5A-DT, HEATR5B, HEATR6, HEBP1,
HEBP2, HECA, HECTD1, HECTD2, HECTD3, HECTD4, HECW1, HECW1-IT1, HECW2, HECW2-AS1, HEG1, HEIH, HELB, HELLS, HELQ, HELT, HELZ, HELZ2, HEMGN, HEMK1, HEMK2, HENMT1, HEPACAM, HEPACAM2, HEPH,
HEPN1, HERC1, HERC2P2, HERC3, HERC4, HERC5, HERC6, HERPUD1, HERPUD2, HERPUD2-AS1, HES1, HES2, HES3, HES4, HES5, HES6, HES7, HESX1, HEXA, HEXA-AS1, HEXB, HEXD, HEXIM1, HEXIM2, HEXIM2-AS2,
HEY1, HEY2, HEY2-AS1, HEYL, HFE, HFM1, HGD, HGF, HGFAC, HGH1, HGS, HGSNAT, HHAT, HHATL, HHATL-AS1, HHEX, HHIP, HHIP-AS1, HHIPL1, HHIPL2, HHLA1, HHLA2, HIBADH, HIBCH, HIC1,
HIC2, HID1, HID1-AS1, HIF1A, HIF1A-AS3, HIF1AN, HIF3A, HIGD1A, HIGD1AP13, HIGD1B, HIGD1C, HIGD2A, HIGD2B, HIKESHI, HILPDA, HILPDA-AS1, HINFP, HINT1, HINT2, HINT3, HIP1, HIP1R, HIPK1, HIPK1-AS1, HIPK2,
HIPK3, HIRA, HIRIP3, HISLA, HIST1H3B, HIST1H3C, HIST2H2AA3, HIST2H2AA4, HIST2H2BB, HIVEP1, HIVEP2, HIVEP3, HJURP, HJV, HK1, HK2, HK2-DT, HK3, HKDC1, HLA-A, HLA-B, HLA-C, HLA-DMA, HLA-DMB, HLA-DOA,
HLA-DPA1, HLA-DPB1, HLA-DPB2, HLA-DQA1, HLA-DQB1, HLA-DQB2, HLA-DRA, HLA-DRB1, HLA-DRB5, HLA-DRB6, HLA-E, HLA-F, HLA-F-AS1, HLA-H, HLA-J, HLA-K, HLA-L, HLA-V, HLA-Z, HLCS, HLCS-AS1, HLF, HLFP1, HLMR1, HLTF,
HLTF-AS1, HLX, HLX-AS1, HM13, HM13-AS1, HM13-IT1, HMBOX1, HMBS, HMCES, HMCN1, HMCN2, HMG20A, HMG20B, HMGA1, HMGA2, HMGA2-AS1, HMGB1, HMGB1P19, HMGB1P31, HMGB1P32, HMGB1P35, HMGB1P36, HMGB1P39, HMGB1P43, HMGB1P5,
HMGB1P50, HMGB2, HMGB3, HMGB3P18, HMGB3P21, HMGB3P22, HMGB3P27, HMGB3P28, HMGB3P29, HMGB3P3, HMGB3P31, HMGB3P4, HMGB3P6, HMGB4, HMGCL, HMGCLL1, HMGCR, HMGCS1, HMGCS1P1, HMGCS2, HMGN1, HMGN1P13, HMGN1P15, HMGN1P16, HMGN1P23,
HMGN1P32, HMGN1P33, HMGN1P5, HMGN1P6, HMGN2, HMGN2P26, HMGN3, HMGN3-AS1, HMGN4, HMGN5, HMGXB3, HMGXB4, HMMR, HMOX1, HMOX2, HMSD, HMX1, HMX2, HMX3, HNF1A, HNF1A-AS1, HNF1B, HNF4A, HNF4A-AS1, HNF4G,
HNMT, HNRNPA0, HNRNPA1, HNRNPA1P29, HNRNPA1P49, HNRNPA1P70, HNRNPA2B1, HNRNPA3, HNRNPA3P11, HNRNPA3P15, HNRNPA3P16, HNRNPA3P5, HNRNPA3P8, HNRNPAB, HNRNPC, HNRNPCP10, HNRNPD, HNRNPDL, HNRNPDLP3, HNRNPF, HNRNPH1, HNRNPH2, HNRNPH3, HNRNPK, HNRNPKP3,
HNRNPKP4, HNRNPL, HNRNPLL, HNRNPM, HNRNPMP1, HNRNPMP2, HNRNPR, HNRNPRP2, HNRNPU, HNRNPUL1, HNRNPUL2, HNRNPUL2-BSCL2, HOATZ, HOGA1, HOMER1, HOMER2, HOMER3, HOMEZ, HOOK1, HOOK2, HOOK3, HOPX, HORMAD1, HORMAD2, HORMAD2-AS1,
HOTAIR, HOTAIRM1, HOXA-AS3, HOXA1, HOXA10, HOXA10-AS, HOXA10-HOXA9, HOXA11, HOXA11-AS, HOXA13, HOXA2, HOXA3, HOXA4, HOXA5, HOXA6, HOXA7, HOXA9, HOXB-AS1, HOXB-AS3, HOXB-AS4, HOXB1, HOXB13, HOXB2, HOXB3, HOXB4,
HOXB5, HOXB6, HOXB7, HOXB8, HOXB9, HOXC-AS1, HOXC-AS2, HOXC10, HOXC11, HOXC12, HOXC13, HOXC13-AS, HOXC4, HOXC5, HOXC6, HOXC8, HOXC9, HOXD1, HOXD10, HOXD11, HOXD12, HOXD13, HOXD3, HOXD8, HOXD9,
HP, HP1BP3, HPAT5, HPCA, HPCAL1, HPCAL4, HPD, HPDL, HPF1, HPGD, HPGDS, HPN, HPN-AS1, HPR, HPRT1, HPRT1P3, HPS1, HPS3, HPS4, HPS5, HPS6, HPSE, HPSE2, HPX, HR,
HRAS, HRAT17, HRC, HRCT1, HRG, HRH1, HRH2, HRH3, HRH4, HRK, HROB, HS1BP3, HS1BP3-IT1, HS2ST1, HS3ST1, HS3ST2, HS3ST3A1, HS3ST3B1, HS3ST4, HS3ST5, HS6ST1, HS6ST2, HS6ST3, hsa-mir-423, HSBP1,
HSBP1L1, HSCB, HSD11B1, HSD11B1-AS1, HSD11B1L, HSD11B2, HSD17B1, HSD17B1-AS1, HSD17B10, HSD17B11, HSD17B12, HSD17B13, HSD17B14, HSD17B1P1, HSD17B2, HSD17B3, HSD17B3-AS1, HSD17B4, HSD17B6, HSD17B7, HSD17B7P2, HSD17B8, HSD3B1, HSD3B2, HSD3B7,
HSD52, HSDL1, HSDL2, HSF1, HSF2, HSF2BP, HSF4, HSF5, HSH2D, HSP90AA1, HSP90AB1, HSP90AB3P, HSP90B1, HSP90B2P, HSPA12A, HSPA12A-AS1, HSPA12B, HSPA13, HSPA14, HSPA1A, HSPA1B, HSPA1L, HSPA2, HSPA2-AS1, HSPA4,
HSPA4L, HSPA5, HSPA5-DT, HSPA5P1, HSPA6, HSPA7, HSPA8, HSPA8P4, HSPA8P6, HSPA8P8, HSPA9, HSPB1, HSPB2, HSPB2-C11orf52, HSPB3, HSPB6, HSPB7, HSPB8, HSPB8-AS1, HSPB9, HSPBAP1, HSPBP1, HSPD1, HSPE1, HSPE1-MOB4,
HSPE1P22, HSPE1P27, HSPG2, HSPH1, HTATIP2, HTATSF1, HTD2, HTN1, HTR1A, HTR1B, HTR1D, HTR1E, HTR1F, HTR2A, HTR2B, HTR3A, HTR3B, HTR4, HTR5A, HTR5A-AS1, HTR6, HTR7, HTR7P1, HTRA1, HTRA2,
HTRA3, HTT, HTT-AS, HUNK, HUPCOS, HUS1, HUS1B, HUWE1, HVCN1, HYAL1, HYAL2, HYAL3, HYAL4, HYCC1, HYCC2, HYDIN, HYI, HYI-AS1, HYKK, HYLS1, HYMAI, HYOU1, HYOU1-AS1, HYPK, IAH1,
IAPP, IARS1, IARS2, IARS2P1, IBA57, IBA57-DT, IBSP, IBTK, ICA1, ICA1L, ICAM1, ICAM2, ICAM3, ICAM4, ICAM4-AS1, ICAM5, ICE1, ICE2, ICE2P2, ICMT, ICMT-DT, ID1, ID2, ID2-AS1, ID3,
ID4, IDE, IDH1, IDH1-AS1, IDH2, IDH3A, IDH3B, IDH3G, IDI1, IDI2, IDI2-AS1, IDNK, IDO1, IDO2, IDS, IDUA, IER2, IER3, IER3IP1, IER5, IER5L, IFFO1, IFFO2, IFI16, IFI27,
IFI27L1, IFI27L2, IFI30, IFI35, IFI44, IFI44L, IFI6, IFIH1, IFIT1, IFIT1B, IFIT2, IFIT3, IFIT5, IFITM1, IFITM10, IFITM2, IFITM3, IFITM5, IFNA1, IFNA13, IFNA2, IFNA20P, IFNA6, IFNA8, IFNAR1,
IFNAR2, IFNAR2-IL10RB, IFNG, IFNG-AS1, IFNGR1, IFNGR2, IFNK, IFNL2, IFNL4, IFNL4P1, IFNLR1, IFNWP18, IFNWP19, IFNWP9, IFRD1, IFRD2, IFT122, IFT140, IFT172, IFT20, IFT22, IFT25, IFT27, IFT38, IFT43,
IFT46, IFT52, IFT54, IFT56, IFT57, IFT70A, IFT70B, IFT74, IFT74-AS1, IFT80, IFT81, IFT88, IFTAP, IGBP1, IGBP1P3, IGDCC3, IGDCC4, IGF1, IGF1R, IGF2, IGF2-AS, IGF2BP1, IGF2BP2, IGF2BP2-AS1, IGF2BP3,
IGF2R, IGFALS, IGFBP1, IGFBP2, IGFBP3, IGFBP4, IGFBP5, IGFBP6, IGFBP7, IGFBP7-AS1, IGFBPL1, IGFL1P2, IGFL2, IGFL2-AS1, IGFL3, IGFL4, IGFLR1, IGFN1, IGHD3-3, IGHD4-11, IGHD4-4, IGHD5-12, IGHD5-24, IGHD7-27, IGHEP1,
IGHEP2, IGHG1, IGHJ1, IGHJ2, IGHJ2P, IGHJ3, IGHM, IGHMBP2, IGHV1-14, IGHV1-18, IGHV1-24, IGHV1-3, IGHV1-45, IGHV1-46, IGHV1-67, IGHV1OR21-1, IGHV2-70, IGHV3-15, IGHV3-16, IGHV3-23, IGHV3-29, IGHV3-30-2, IGHV3-32, IGHV3-35, IGHV3-38,
IGHV3-57, IGHV3-63, IGHV3-65, IGHV3-79, IGHV4-30-2, IGHV5-78, IGHV8-51-1, IGHVII-30-1, IGHVII-44-2, IGHVII-53-1, IGHVII-60-1, IGHVII-62-1, IGHVIII-13-1, IGHVIII-47-1, IGHVIII-5-2, IGHVIII-67-2, IGKC, IGKV1-8, IGKV1D-37, IGKV1D-42, IGKV1D-43, IGKV2-30, IGKV2D-30, IGKV2D-40, IGKV3-20,
IGKV4-1, IGKV6D-41, IGLC1, IGLC4, IGLC6, IGLCOR22-2, IGLJ4, IGLJ5, IGLJ7, IGLL1, IGLL5, IGLON5, IGLV1-36, IGLV1-40, IGLV1-44, IGLV1-47, IGLV1-51, IGLV10-54, IGLV11-55, IGLV2-18, IGLV2-23, IGLV2-33, IGLV2-8, IGLV3-12, IGLV3-15,
IGLV3-16, IGLV3-19, IGLV3-21, IGLV3-22, IGLV3-25, IGLV3-27, IGLV3-32, IGLV3-6, IGLV3-9, IGLV4-3, IGLV4-60, IGLV4-69, IGLV5-37, IGLV5-45, IGLV6-57, IGLV7-43, IGLV7-46, IGLV8-61, IGLV9-49, IGLVI-68, IGLVI-70, IGLVIV-65, IGLVV-66, IGLVVII-41-1, IGSF1,
IGSF10, IGSF11, IGSF11-AS1, IGSF21, IGSF22, IGSF23, IGSF3, IGSF5, IGSF6, IGSF8, IGSF9, IGSF9B, IHH, IHO1, IK, IKBIP, IKBKB, IKBKB-DT, IKBKE, IKBKE-AS1, IKBKG, IKBKGP1, IKZF1, IKZF2, IKZF3,
IKZF4, IKZF5, IL10, IL10RA, IL10RB, IL11, IL11RA, IL12A, IL12A-AS1, IL12B, IL12RB1, IL12RB2, IL13, IL13RA1, IL13RA2, IL15, IL15RA, IL16, IL17B, IL17C, IL17D, IL17RA, IL17RB, IL17RC, IL17RD,
IL17RE, IL17REL, IL18, IL18BP, IL18R1, IL18RAP, IL19, IL1B, IL1R1, IL1R2, IL1RAP, IL1RAPL1, IL1RAPL2, IL1RN, IL2, IL20, IL20RA, IL20RB, IL21-AS1, IL21R, IL22RA1, IL22RA2, IL23A, IL23R, IL24,
IL27, IL27RA, IL2RA, IL2RB, IL2RG, IL3, IL31, IL31RA, IL32, IL33, IL33R, IL34, IL36B, IL36R, IL36RN, IL37, IL38, IL3RA, IL4, IL40, IL4I1, IL4R, IL5, IL5RA, IL6,
IL6-AS1, IL6R, IL6R-AS1, IL6RP1, IL6ST, IL6ST-DT, IL7, IL7R, IL9, IL9R, IL9RP4, ILDR1, ILDR2, ILF2, ILF3, ILF3-DT, ILK, ILKAP, ILRUN, ILRUN-AS1, IMMP1L, IMMP2L, IMMT, IMMTP1, IMP3,
IMP3P1, IMP4, IMPA1, IMPA2, IMPACT, IMPDH1, IMPDH1P10, IMPDH2, IMPG1, INA, INAFM1, INAFM2, INAVA, INCA1, INCENP, INF2, ING1, ING2, ING2-DT, ING3, ING4, ING5, INGX, INHA, INHBA,
INHBA-AS1, INHBB, INHBC, INHBE, INIP, INKA1, INKA2, INKA2-AS1, INMT, INMT-MINDY4, INO80, INO80B, INO80B-WBP1, INO80C, INO80D, INO80E, INPP1, INPP4A, INPP4B, INPP5A, INPP5B, INPP5D, INPP5E, INPP5F, INPP5J,
INPP5K, INPPL1, INS, INS-IGF2, INSC, INSIG1, INSIG1-DT, INSIG2, INSL4, INSL5, INSL6, INSM1, INSM2, INSR, INSRR, INSYN1, INSYN2A, INSYN2B, INTS1, INTS10, INTS11, INTS12, INTS13, INTS14, INTS15,
INTS2, INTS3, INTS4, INTS4P1, INTS5, INTS6, INTS6-AS1, INTS6L, INTS6L-AS1, INTS6P1, INTS7, INTS8, INTS9, INTU, INVS, IP6K1, IP6K2, IP6K3, IPCEF1, IPMK, IPO11, IPO13, IPO4, IPO5, IPO7,
IPO8, IPO9, IPO9-AS1, IPPK, IQANK1, IQCA1-AS1, IQCB1, IQCC, IQCE, IQCF2, IQCF3, IQCF5, IQCH, IQCH-AS1, IQCJ, IQCK, IQCK-AS1, IQCM, IQCN, IQGAP1, IQGAP2, IQGAP2-AS1, IQGAP3, IQSEC1, IQSEC2,
IQSEC3, IQSEC3-AS3, IQSEC3P2, IQSEC3P3, IQUB, IRAG1, IRAG1-AS1, IRAG2, IRAK1, IRAK1BP1, IRAK2, IRAK3, IRAK4, IREB2, IRF1, IRF2, IRF2-DT, IRF2BP1, IRF2BP2, IRF2BPL, IRF3, IRF4, IRF5, IRF6, IRF7,
IRF8, IRF9, IRGM, IRGQ, IRS1, IRS2, IRS4, IRX1, IRX2, IRX3, IRX4, IRX4-DT, IRX5, IRX6, ISCA1, ISCA2, ISCU, ISG15, ISG20, ISG20L2, ISL1, ISL1-DT, ISL2, ISLR, ISLR2,
ISLR2-AS1, ISM1, ISM2, ISOC1, ISOC2, IST1, ISX, ISY1, ISY1-RAB43, ISYNA1, ITCH, ITFG1, ITFG2, ITFG2-AS1, ITGA1, ITGA10, ITGA11, ITGA2, ITGA2-AS1, ITGA2B, ITGA3, ITGA4, ITGA5, ITGA6, ITGA7,
ITGA8, ITGA9, ITGA9-AS1, ITGAD, ITGAE, ITGAL, ITGAM, ITGAV, ITGAX, ITGB1, ITGB1-DT, ITGB1BP1, ITGB1BP2, ITGB2, ITGB2-AS1, ITGB3, ITGB3BP, ITGB4, ITGB5, ITGB6, ITGB7, ITGB8, ITGB8-AS1, ITGBL1, ITIH1
